Gene set: CAKI1
Species: Homo sapiens
Database: Harmonizome dataset CCLE Cell Line Gene CNV Profiles
Set type: cell line
Association: gene-cell line associations by copy number variation of gene across cell lines
Measurement: copy number variation by microarray

High copy number (355):
CACNA1F, CTSLP2, RNPC3, ACTG1P4, AMY2B, DGKE, MTVR2, MIR3614, TRIM25, COIL, C17orf67, MRPS23, CUEDC1, ANKFN1, NOG, AKAP1, SRSF1, VEZF1, RNF126P1, SCPEP1, MPO, LPO, MSX2P1, MKS1, OR4D2,
OR4D1, EPX, DYNLL2, TSPOAP1, MIR142, SUPT4H1, MIR4736, PCTP, MMD, TOM1L1, COX11, TSPOAP1-AS1, LRRC37A3, TMEM100, HLF, STXBP4, HSF5, RNF43, MTMR4, SEPTIN4, CDC42EP4, MTNAP1, CPSF4L, MAP2K6, SHLD2P3,
COG1, SSTR2, VCF1, TEX14, RAD51C, ABCA6, MIR4524B, MIR4524A, PRR29, APOH, ICAM2, ERN1, GPR158, STRADA, LIMD2, LOC729683, GH2, TCAM1P, CSH2, GH1, CD79B, CSH1, MGC16275, RPL38, FAM238C,
FAM20A, PRKAR1A, SOX9, WIPI1, MIR635, SLC16A6, ARSG, PLEKHM1P1, ABCA10, ABCA9, ABCA8, ZNF750, LOC440461, PSMD12, LOC400620, SCN4A, SMG8, AMZ2P1, GNA13, TACO1, CD300C, CD300E, MIR634, NARF, FTSJ3,
CCDC47, PSMC5, DDX42, SMARCD2, GPRC5C, KIF19, CSHL1, BTBD17, GPR142, CYBC1, DNAI2, CD300A, TTYH2, CD300LB, WDR45B, FDXR, HID1, FN3K, OTOP2, OTOP3, ABCA5, CA4, AXIN2, PPM1E, SCARNA16,
SNHG20, NPTX1, CDR2L, ATP5PD, MRPL58, MIR4316, LOC100507351, HELZ, AMZ2, TRIM47, FN3KRP, MRPL38, TRIM65, UNC13D, WBP2, JPT1, MIR4729, YPEL2, MIR301A, PRR11, GDPD1, MIR454, SKA2, RGS9, SNORA50C,
SNORD104, MAP3K3, LINC00511, CD300LD-AS1, CD300LD, KCTD2, NT5C, ARMC7, ENDOV, MIR4730, FLJ45079, USH1G, FOXK2, TBCD, GRIN2C, RFNG, KPNA2, SLC38A12, NAT9, MGAT5B, SCARNA20, RAB40B, SLC16A5, FBF1, KCNJ2-AS1,
KCNJ2, KCNH6, ACE, UBALD2, CYB561, ARHGAP27P1, SPHK1, PTRH2, MILR1, POLG2, MIR3064, MIR5047, BAIAP2, LINC00674, SUMO2, DHX40, LINC00469, PECAM1, LINC00673, NUP85, HEXD, RAC3, DCXR, LRRC45, TBX2,
CACNG5, NOL11, SNORA38B, METTL23, SRSF2, MIR636, FASN, UTS2R, LOC100294362, FADS6, MIR4737, RNFT1, WFDC21P, GPS1, DUS1L, CD300LF, MIR3615, NHERF1, RAB37, RNF213, LOC653653, ZACN, DDX5, EXOC7, MYADML2,
CHCT1, TBC1D3P1-DHX40P1, CDK3, ASPSCR1, NOTUM, STRA13, KCNJ16, RNF157-AS1, PRPSAP1, CHMP6, BAIAP2-DT, CLTC, MIR1250, MIR3065, MIR657, MIR338, SGSH, SLC26A11, SIRT7, PYCR1, MAFG, MAFG-AS1, QRICH2, NPB, PCYT2,
P4HB, ARHGDIA, ALYREF, AANAT, DCAF7, MIF4GD, GGA3, MRPS7, LOC100287042, PPM1D, LINC02875, C17orf58, BPTF, JMJD6, TEX19, CD7, SECTM1, SEC14L1, TBX4, CANT1, LGALS3BP, ENGASE, HEATR6, SOCS3, FOXJ1,
CEP95, GALR2, NACA2, ACOX1, TEN1, TEN1-CDK3, PPP1R27, MCRIP1, GCGR, SLC39A11, RNF157, SDK2, ANAPC11, TEX2, ST6GALNAC1, SNORD1B, SNORD1A, ST6GALNAC2, CYGB, PRCD, SNHG16, SNORD1C, UBE2O, MIR4738, CEP131,
UNK, TEPSIN, NDUFAF8, H3-3B, PRKCA, METRNL, MFSD11, CACNG4, OGFOD3, MXRA7, TMC6, TMC8, TNRC6C, SYNGR2, TK1, AFMID, IL40, TMEM235, BIRC5, INTS2, EVPL, C1QTNF1-AS1, C1QTNF1, USP32, SMURF2,
TANC2, APPBP2, SLC25A10, MRPL12, MARCHF10, TBC1D3P2, MIR3186, RHBDF2, TMEM105, LINC00482, ERLN, SAP30BP, SLC25A19, GALK1, ITGB4, CACNG1, SLC38A10, TIMP2, CEP295NL, SRP68, QTGAL, PGS1, RPS6KB1, ARL16, HGS,
MIR4739, BRIP1, MED13, PITPNC1, EFCAB3

Low copy number (34):
UBE2J1, MRNIP, RNF220, KIR2DL4, KIR3DL1, KIR2DL1, RMDN2, DGCR6, UNC13C, UBASH3A, KCNH5, AKAP6, GCNT1, TRAP1, ERBB4, C2orf42, TIA1, BCL11B, SIRPB1, STXBP5-AS1, BCR, FLNC, NF2, LOC100132352, GRIK2,
SLC8A1, NBPF15, PRODH, SHROOM4, ZAN, ABCC4, SLIT2, BCYRN1, FAM157A
